Organism: Mus musculus
Source: Gene Ontology annotations
Aspect: molecular function
Evidence codes: EXP inferred from experiment; IEA electronic annotation; ISO sequence orthology

Genes annotated directly (1):
- Fahd1: enables, EXP PMID:32068790; IEA; ISO

GO term: acylpyruvate hydrolase activity
Catalysis of the reaction: a 3-acylpyruvate + H2O = a carboxylate + pyruvate.
Identifier: GO:0047621
Parent terms: is a hydrolase activity, acting on carbon-carbon bonds, in ketonic substances
